Organism: Schizosaccharomyces pombe
Source: PomBase single-locus phenotype annotations

Genes whose perturbation gives this phenotype (4):
- rad52 (DNA recombination mediator Rad52 (previously Rad22)): rad52delta (deletion, reporter gene assay) PMID:40594858
- fbh1 (DNA helicase I, ubiquitin ligase F-box adaptor Fbh1): fbh1delta (deletion, reporter gene assay) PMID:40594858
- dbl2 (DNA recombination protein Dbl2): dbl2delta (deletion, reporter gene assay) PMID:40594858
- rad51 (RecA family recombinase RAD51): rad51delta (deletion, reporter gene assay) PMID:40594858

Phenotype: FYPO:0010080
Identifier: FYPO:0010080
